Disease: Catel Manzke syndrome
Species: Homo sapiens
Database: Alliance of Genome Resources disease annotations
Description: A bone disease that is characterized by the Pierre Robin anomaly, which comprises cleft palate, glossoptosis, and micrognathia, and a unique form of bilateral hyperphalangy in which there is an accessory bone inserted between the second metacarpal and its corresponding proximal phalanx, resulting in radial deviation of the index finger and that has material basis in homozygous or compound heterozygous mutation in the TGDS gene on chromosome 13q32.
Identifier: DOID:0081122
Synonyms: CATMANS; hyperphalangy-clinodactyly of index finger with Pierre Robin syndrome; Index Finger Anomaly With Pierre Robin Syndrome; MICROGNATHIA DIGITAL SYNDROME; Palatodigital syndrome, Catel-Manzke type; Pierre Robin syndrome with hyperphalangy and clinodactyly
Parent terms: is a bone disease; is a Weissenbacher-Zweymuller syndrome; is a Congenital Hand Deformities
Evidence codes: IAGP association of genotype and phenotype; IEA electronic annotation

Associated genes (1):
- TGDS (TDP-glucose 4,6-dehydratase): implicated via orthology, IEA based on Tgds (Mmu), tgds (Dre) | implicated, IAGP
